Joubert syndrome 5
Mus musculus, Alliance of Genome Resources disease annotations

A Joubert syndrome that has material basis in mutation in the CEP290 gene on chromosome 12q21.

Identifier: DOID:0111000
Synonyms: JBTS5
Parent terms: is a Joubert syndrome; is a ocular motility disease; is a kidney disease; is a Muscle Hypotonia
Evidence codes: IEA electronic annotation; TAS traceable author statement

Associated genes (1):
- Cep290 (centrosomal protein 290): implicated, TAS (Cep290<tm1.1Jgg>) PMID:21623382; TAS (Cep290<Gt(CC0582)Wtsi>) PMID:26301811; TAS (Cep290<Gt(CC0582)Wtsi>) PMID:24946806 | implicated via orthology, IEA based on CEP290 (Hsa)
